Gene set: TG(22:0/22:5(4Z,7Z,10Z,13Z,16Z)/20:2n6)
Species: Homo sapiens
Database: Harmonizome dataset HMDB Metabolites of Enzymes
Link: http://www.hmdb.ca/metabolites/HMDB46818
Set type: metabolite
Association: protein-metabolite associations by manual literature curation
Measurement: association by literature curation

Genes (34):
- APOA1 (apolipoprotein A1)
- APOA4 (apolipoprotein A4)
- APOA5 (apolipoprotein A5)
- APOB (apolipoprotein B)
- APOC3 (apolipoprotein C3)
- APOE (apolipoprotein E)
- CD36 (CD36 molecule (CD36 blood group))
- CEL (carboxyl ester lipase)
- CES1 (carboxylesterase 1)
- CETP (cholesteryl ester transfer protein)
- CPT1A (carnitine palmitoyltransferase 1A)
- CPT1B (carnitine palmitoyltransferase 1B)
- CPT2 (carnitine palmitoyltransferase 2)
- DGAT1 (diacylglycerol O-acyltransferase 1)
- DGAT2 (diacylglycerol O-acyltransferase 2)
- LIPA (lipase A, lysosomal acid type)
- LIPC (lipase C, hepatic type)
- LIPE (lipase E, hormone sensitive type)
- LIPF (lipase F, gastric type)
- LIPG (lipase G, endothelial type)
- LPL (lipoprotein lipase)
- MGLL (monoglyceride lipase)
- MOGAT1 (monoacylglycerol O-acyltransferase 1)
- MOGAT2 (monoacylglycerol O-acyltransferase 2)
- MOGAT3 (monoacylglycerol O-acyltransferase 3)
- MTTP (microsomal triglyceride transfer protein)
- P4HB (prolyl 4-hydroxylase subunit beta)
- PLB1 (phospholipase B1)
- PNLIP (pancreatic lipase)
- PNLIPRP1 (pancreatic lipase related protein 1)
- PNLIPRP2 (pancreatic lipase related protein 2 (gene/pseudogene))
- PNPLA3 (patatin like domain 3, 1-acylglycerol-3-phosphate O-acyltransferase)
- PNPLA4 (patatin like domain 4, phospholipase and triacylglycerol lipase)
- SLC27A1 (solute carrier family 27 member 1)
